Organism: Canis lupus familiaris
Source: miRDB v6.0
Method: targets predicted by MirTarget, scored from 50 to 100; a score above 80 is most likely real

Predicted targets, score 80 to 90 (43):
- AHCYL2 (adenosylhomocysteinase like 2)
- ANKRD23 (ankyrin repeat domain 23)
- ARPIN (actin related protein 2/3 complex inhibitor)
- ATG13 (autophagy related 13)
- ATXN1L (ataxin 1 like)
- CAMK1G (calcium/calmodulin dependent protein kinase IG)
- CAMTA1 (calmodulin binding transcription activator 1)
- CENPA (centromere protein A)
- DNAH7 (dynein axonemal heavy chain 7)
- DNAJB13 (DnaJ heat shock protein family (Hsp40) member B13)
- E2F3 (E2F transcription factor 3)
- EGLN2 (egl-9 family hypoxia inducible factor 2)
- ENTPD1 (ectonucleoside triphosphate diphosphohydrolase 1)
- FERMT1 (FERM domain containing kindlin 1)
- FRAT1 (frequently rearranged in advanced T-cell lymphomas)
- GBX2 (gastrulation brain homeobox 2)
- HMBOX1 (homeobox containing 1)
- IFRD1 (interferon related developmental regulator 1)
- ITGB6 (integrin subunit beta 6)
- LOC102157101 (NACHT, LRR and PYD domains-containing protein 12)
- MTF2 (metal response element binding transcription factor 2)
- NBL1 (NBL1, DAN family BMP antagonist)
- NEURL1 (neuralized E3 ubiquitin protein ligase 1)
- NEXMIF (neurite extension and migration factor)
- NFX1 (nuclear transcription factor, X-box binding 1)
- NR5A2 (nuclear receptor subfamily 5 group A member 2)
- NTMT2 (N-terminal Xaa-Pro-Lys N-methyltransferase 2)
- OLFML2A (olfactomedin like 2A)
- PACRG (parkin coregulated)
- PHACTR3 (phosphatase and actin regulator 3)
- PHF24 (PHD finger protein 24)
- PLCG2 (phospholipase C gamma 2)
- PPP1R10 (protein phosphatase 1 regulatory subunit 10)
- RIMBP2 (RIMS binding protein 2)
- SAMHD1 (SAM and HD domain containing deoxynucleoside triphosphate triphosphohydrolase 1)
- SLC25A12 (solute carrier family 25 member 12)
- TCF23 (transcription factor 23)
- TCN1 (transcobalamin 1)
- TMEM154 (transmembrane protein 154)
- TXLNA (taxilin alpha)
- UNC93A (unc-93 homolog A)
- ZNF70 (zinc finger protein 70)
- ZSCAN29 (zinc finger and SCAN domain containing 29)

Predicted targets, score 90 to 100 (17):
SMG7, NR2C2, ZNF827, EYA3, HIPK3, LEPROTL1, PURB, COL23A1, INPP5A, WDTC1, MYPOP, PTER, ZC3H6, EZH2, PPTC7, URM1, DFFA

Transcript models since retired from RefSeq, score 80 or more (111):
- XM_014119169
- XM_005641507
- XM_005629907
- XM_014111618
- XM_014122732
- XM_005621914
- XM_014106934
- XM_014113709
- XM_005627239
- XM_014111856
- XM_005617100
- XM_014110135
- XM_005637689
- XM_014119810
- XM_014114646
- XM_848148
- XM_005638336
- XM_005620657
- XM_014107482
- XM_014122108
- XM_014111554
- XM_014111557
- XM_014122768
- XM_538813
- XM_014112464
- XM_014116810
- XM_846459
- XM_549041
- XM_014113893
- XM_014122761
- XM_014122797
- XM_014108862
- XM_014111795
- XM_005618605
- XM_014111556
- XM_005621590
- XM_014112317
- XM_014116821
- XM_014111796
- XM_005641653
- XM_014111840
- XM_014111019
- XM_014111791
- XM_014119548
- XM_849086
- XM_005639910
- XM_014112463
- XM_541580
- XM_014112634
- XM_005639911
- XM_536371
- XM_014111857
- XM_005622378
- XM_531808
- XM_014111555
- XM_005618402
- XM_005632310
- XM_014113895
- XM_014110907
- XM_005621591
- XM_005622277
- XM_536248
- XM_014111553
- XM_005621511
- XM_537487
- XM_005618610
- XM_014107648
- XM_014112633
- XM_014111552
- XM_014111841
- XM_005620656
- XM_005636562
- XM_005618608
- XM_005618609
- XM_005621915
- XM_014108861
- XM_005618401
- XM_005634687
- XM_005629512
- XM_547143
- XM_005640066
- XM_005625373
- XM_005623558
- XM_005638337
- XM_014110781
- XM_005621512
- XM_014106933
- XM_005635660
- XM_014112851
- XM_005627095
- XM_005627700
- XM_005633520
- XM_014111793
- XM_005635021
- XM_014111794
- XM_005621592
- XM_005621593
- XM_014120491
- XM_014108858
- XM_005639792
- XM_005634688
- XM_005618244
- XM_014107860
- XM_014115995
- XM_014121602
- XM_005622377
- XM_014122798
- XM_005618607
- XM_014111056
- XM_014113891
- XM_005618606

microRNA: cfa-miR-8850
